inositol-1,4,5-trisphosphate 6-kinase activity
Mus musculus, Gene Ontology annotations

Catalysis of the reaction: 1D-myo-inositol 1,4,5-trisphosphate + ATP = 1D-myo-inositol 1,4,5,6-tetrakisphosphate + ADP + H+.

Identifier: GO:0000823
Parent terms: is a inositol trisphosphate kinase activity
Aspect: molecular function
Evidence codes: ISO sequence orthology; ISS sequence or structural similarity

Genes annotated directly (1):
- Ipmk (inositol polyphosphate multikinase): enables, ISS; ISO
